microRNA set: positive regulation of DNA strand elongation (GO:0060383)
Species: Homo sapiens
Database: miEAA, GO Annotations indirect mature

microRNAs (25):
- hsa-miR-1277-5p
- hsa-miR-134-5p
- hsa-miR-190a-3p
- hsa-miR-223-5p
- hsa-miR-3118
- hsa-miR-3149
- hsa-miR-3164
- hsa-miR-329-3p
- hsa-miR-33a-3p
- hsa-miR-362-3p
- hsa-miR-3941
- hsa-miR-410-3p
- hsa-miR-4501
- hsa-miR-4762-5p
- hsa-miR-4999-3p
- hsa-miR-5011-5p
- hsa-miR-511-3p
- hsa-miR-548e-5p
- hsa-miR-603
- hsa-miR-6820-3p
- hsa-miR-6835-3p
- hsa-miR-6867-5p
- hsa-miR-8066
- hsa-miR-8068
- hsa-miR-8485
